# SOS1

Organism: Homo sapiens
Source: miEAA, NPInter mature

microRNAs (33):
hsa-miR-539-5p, hsa-miR-217-5p, hsa-miR-137-3p, hsa-miR-1202, hsa-miR-148a-3p, hsa-miR-1229-3p, hsa-miR-1246, hsa-miR-335-3p, hsa-miR-4270, hsa-miR-517-5p, hsa-miR-4260, hsa-miR-1253, hsa-miR-505-3p, hsa-miR-569, hsa-miR-378b, hsa-miR-593-3p, hsa-miR-378a-3p, hsa-miR-378c, hsa-miR-4311, hsa-miR-31-3p, hsa-miR-1279, hsa-miR-3185, hsa-miR-23b-3p, hsa-miR-152-3p, hsa-miR-485-3p,
hsa-miR-493-3p, hsa-miR-1269a, hsa-miR-4302, hsa-miR-517c-3p, hsa-miR-422a, hsa-miR-148b-3p, hsa-miR-433-3p, hsa-miR-33a-3p
